GO term: mitotic recombination-dependent replication fork processing
Species: Caenorhabditis elegans
Database: Gene Ontology annotations
Description: Replication fork processing that includes recombination between DNA near the arrested fork and homologous sequences. Proteins involved in homologous recombination are required for replication restart.
Identifier: GO:1990426
Synonyms: homologous recombination-dependent replication fork processing; mitotic recombination involved in collapsed replication fork processing; mitotic recombination involved in recovery from replication fork arrest; mitotic recombination involved in recovery from replication fork stalling
Parent terms: is a replication fork processing; is a mitotic DNA replication maintenance of fidelity
Aspect: biological process
Evidence codes: IEA electronic annotation

Genes annotated directly (1):
- rad-51 (DNA repair protein RAD51 homolog): involved in, IEA
